KCNH7 (Homo sapiens): relations recorded in MSigDB transcription factor motif sets

KCNH7 has its expression controlled by CEBPA; CEBPB; CUX1; ESRRA; HMGA1; PAX4; POU3F1; STAT5A; STAT6; TCF3; ZEB1.